decreased lung endothelial cell migration
Mus musculus, Mouse Genome Informatics, Mammalian Phenotype annotations of single-gene genotypes

reduced or slower movement of endothelial cells or their precursors to the appropriate location in the pulmonary vasculature

Identifier: MP:0011134
Synonyms: decreased lung microvascular endothelial cell migration; decreased pulmonary endothelial cell migration; reduced lung microvascular endothelial cell migration; reduced pulmonary endothelial cell migration
Parent terms: is a abnormal lung endothelial cell migration; is a decreased cell migration

Genes whose perturbation gives this phenotype (3):
- Dcbld2 (discoidin, CUB and LCCL domain containing 2): Dcbld2<tm1.1Mhms>/Dcbld2<tm1.1Mhms> PMID:24177422
- Aggf1 (angiogenic factor with G patch and FHA domains 1): Aggf1<Gt(PT036)Byg>/Aggf1<+> PMID:27522498
- Pecam1 (platelet/endothelial cell adhesion molecule 1): Pecam1<tm1Mak>/Pecam1<tm1Mak> PMID:16377626
